CASC8
Homo sapiens, miEAA, NPInter mature

microRNAs (2):
- hsa-miR-130a-3p
- hsa-miR-410-3p
